Organism: Homo sapiens
Source: Comparative Toxicogenomics Database

Marker or mechanism genes (178):
- ABCB1: PMID 20080907, 22104130
- ABCC2: PMID 23897011
- ABCC3: PMID 23897011
- ABCC4 (ATP binding cassette subfamily C member 4 (PEL blood group)): PMID 23897011
- ABCC5: PMID 23897011
- ABCG2: PMID 23897011
- ACAN: PMID 15292528
- ACKR3: PMID 19192274
- ADIPOQ: PMID 12833524
- ADORA2A: PMID 19192274
- AFF3: PMID 20453842, 23143596
- AGER: PMID 16385501
- AHR: PMID 18617548
- ALOX5: PMID 12833524
- ANKRD55: PMID 23143596
- ANXA3: PMID 22446963
- ARID5B: PMID 22446963, 23143596
- ATIC: PMID 19193698
- B3GNT2: PMID 22446963
- B3GNT9: PMID 17379860
- BAIAP2L1 (BAR/IMD domain containing adaptor protein 2 like 1): PMID 17568789
- BCL2A1: PMID 19192274
- BDKRB2: PMID 12833524
- BGN: PMID 15292528
- BLK: PMID 20453842, 23143596
- BMP4: PMID 20008919
- BMP6: PMID 20008919
- CALD1 (caldesmon 1): PMID 15292528
- CAT (catalase): PMID 22450443
- CAV2 (caveolin 2): PMID 17379860
- CCL21: PMID 18794853, 20453842, 23143596
- CCL8: PMID 17568789
- CCN1: PMID 19192274
- CCN2 (cellular communication network factor 2): PMID 19192274
- CCR6: PMID 20453841, 20453842, 23143596
- CD2: PMID 23143596
- CD244: PMID 18794858
- CD28: PMID 19898481, 20453842, 23143596
- CD3E: PMID 12833524
- CD40: PMID 18794853, 20453842, 23143596
- CD5: PMID 23143596
- CD83: PMID 22446963
- CDK6: PMID 18794853
- CIITA: OMIM 180300
- CLEC12A: PMID 17568789
- COL2A1: PMID 27028940, 29935983
- COXFA4L2: PMID 19192274
- CP: PMID 26001728
- CRP: PMID 1568518
- CSF2: PMID 22446963
- CTLA4: PMID 20453842, 23143596
- CTSD: PMID 12833524
- CXCL10: PMID 21811993
- CXCL2: PMID 15292528
- CXCL6: PMID 15292528
- CXCL8: PMID 17379860, 19192274
- CXCR3: PMID 21811993
- CXCR4: PMID 19192274
- CYBB (cytochrome b-245 beta chain): PMID 24313545
- DDIT4: PMID 17379860
- DDX6: PMID 23143596
- DHFR: PMID 23897011
- DNASE1L3: PMID 23143596, 30224649
- ENO1: PMID 19898480
- F2: PMID 26001728
- FASLG (Fas ligand): PMID 20008919
- FCGR2A: PMID 20453842, 23143596
- FKBP5: PMID 12833524
- FOXP3: PMID 20476861
- FPGS: PMID 23897011
- GART: PMID 23897011
- GATA3: PMID 23143596
- GC: PMID 3874814
- GDF5: PMID 18830904
- GGH: PMID 23897011
- GIN1: PMID 23143596
- GPRC5A (G protein-coupled receptor class C group 5 member A): PMID 17379860
- GRK2: PMID 10094932
- GRK6: PMID 10094932
- GSDME: PMID 17379860
- HAPLN1 (hyaluronan and proteoglycan link protein 1): PMID 17568789
- HCLS1: PMID 12833524
- HDAC1: PMID 32289289
- HLA-DPB1: PMID 17956852, 22286218
- HLA-DQA2: PMID 17568789
- HLA-DRB1: PMID 19898480, 20453842, 22286218
- HOXD10: PMID 17568789
- HOXD11: PMID 17568789
- HOXD13: PMID 17568789
- HSD11B1: PMID 19192274
- IFNG: PMID 22450443
- IGFBP3: PMID 17379860
- IKZF3: PMID 23143596
- IL10: PMID 22450443
- IL18: PMID 16368150
- IL1B: PMID 12566094, 17379860, 22450443
- IL1RN: PMID 19192274, 7706905
- IL23A: PMID 19192274
- IL2RA: PMID 20453842, 20476861, 23143596
- IL2RB: PMID 20453842, 23143596
- IL6: PMID 19192274, 22450443
- IL6R: PMID 16729287, 23143596
- IL6ST: PMID 20453842
- IRAK1 (interleukin 1 receptor associated kinase 1): PMID 23143596
- IRF5: PMID 20453842, 23143596
- IRF8: PMID 23143596
- ITGA6: PMID 17379860
- KIF5A (kinesin family member 5A): PMID 23143596
- LCN2: PMID 7554268
- LHX2: PMID 17568789
- LY96 (lymphocyte antigen 96): PMID 17379860
- MAB21L2: PMID 17568789
- MARCKS: PMID 19192274
- MGARP: PMID 17568789
- MIF: PMID 16872482
- MMEL1: PMID 23143596
- MMP10: PMID 19192274
- MMP12: PMID 19192274
- MMP2: PMID 16872482
- MPO: PMID 22450443, 26001728
- MTHFR (methylenetetrahydrofolate reductase): PMID 22104130
- NCF1: PMID 12833524, 28135245
- NCF2: PMID 12833524
- NFKBIE: PMID 22446963
- NFKBIL1: OMIM 180300
- NR4A3: PMID 19192274
- PADI4: PMID 23143596
- PLB1: PMID 24520335
- PLD4: PMID 22446963
- PLEK: PMID 12833524
- PON1: PMID 16055108
- POU3F1: PMID 23143596
- PRDM1: PMID 19898481, 20453842, 23143596, 36181686
- PRKCQ: PMID 18794853, 20453842, 23143596
- PSG5: PMID 17379860
- PTGS1: PMID 15167967
- PTGS2 (prostaglandin-endoperoxide synthase 2): PMID 11978490, 19192274
- PTK2: PMID 12833524
- PTPN2: PMID 22446963
- PTPN22: PMID 19898480, 20453842, 21190368, 23143596, 30224649
- PTPRC: PMID 20453842, 23143596
- PXK: PMID 20453842
- RAB8A: PMID 12833524
- RAP2A: PMID 12833524
- RASGRP1: PMID 23143596
- RBPJ: PMID 20453842, 23143596
- RCAN1: PMID 23143596
- REL: PMID 19503088, 20453842, 23143596
- RGMB (repulsive guidance molecule BMP co-receptor b): PMID 17568789
- RUNX1: PMID 23143596
- RUNX2: PMID 20008919
- SLC11A1: PMID 16597321
- SLC22A4: OMIM 180300
- SLC25A12: PMID 12833524
- SMS: PMID 19192274
- SNHG14: PMID 34529319
- SOD2: PMID 12833524, 15292528, 24313545
- SPRED2: PMID 20453842, 23143596
- ST6GALNAC5 (ST6 N-acetylgalactosaminide alpha-2,6-sialyltransferase 5): PMID 17379860, 17568789
- STAT1: PMID 12833524
- STAT4: PMID 20453842, 23143596
- STS: PMID 19192274
- TAGAP: PMID 20453842, 23143596
- TFPI2: PMID 15292528, 17379860
- TLE3: PMID 23143596
- TLR2: PMID 19192274
- TMPO (thymopoietin): PMID 12833524
- TNF: PMID 12566094, 2001072, 22450443, 34459104, 8391952
- TNFAIP2: PMID 19192274
- TNFAIP3: PMID 18794853, 20453842, 21841782, 23143596, 30224649
- TNFRSF14: PMID 20453842
- TNFSF14: PMID 20008919
- TRAF1: PMID 18794853, 23143596
- TRAF6: PMID 20453842, 23143596
- TXNDC5 (thioredoxin domain containing 5): PMID 23326410
- TXNIP: PMID 19192274
- TYK2: PMID 23143596, 30224649
- VEGFA (vascular endothelial growth factor A): PMID 16368150

Therapeutic target genes (4):
- IL1RN (interleukin 1 receptor antagonist): PMID 19192274, 7706905
- IL6R (interleukin 6 receptor): PMID 16729287, 23143596
- TNF (tumor necrosis factor): PMID 12566094, 2001072, 22450443, 34459104, 8391952
- TNFRSF11B (TNF receptor superfamily member 11b): PMID 23333834

Disease: Arthritis, Rheumatoid
Identifier: MESH:D001172
